Organism: Mus musculus
Source: UniBind robust binding sites (part 2 of 5)
Method: ChIP-seq peaks with a well-placed motif match, within 1000 bases of a transcription start site; from most of the collection's experiments

Genes with a site, most supported first, continued:
Nsa2, 5330416C01Rik, Arhgef28, Foxd1, Tnpo1, Gm807, Ptcd2, Mrps27, Gm47007, ENSMUSG00000114846, Nln, Sgtb, Rnf180, Dimt1, Plk2, Gm15287, Plpp1, Cdc20b, Itga1, Gm49395, Cadps, Gm5087, Synpr, Top2b, Thrb,
Kcnk5, Chchd1, ENSMUSG00000097577, ENSMUSG00000048628, ENSMUSG00000089887, Gm32307, Appl1, Sfmbt1, Galnt15, Ogdhl, Wapl, ENSMUSG00000115007, Ddhd1, Mir5131, Gm37257, Mapk1ip1l, ENSMUSG00000114977, Ktn1, Ttc5, Rnase13, Gm49076, ENSMUSG00000096030, Gm17606, ENSMUSG00000100162, Psme1,
Ipo4, Tinf2, Gm49067, Rabggta, Mphosph8, Btf3-ps18, Cdadc1, Shisa2, Spata13, Kpna3, Dleu2, ENSMUSG00000097997, ENSMUSG00000098626, Msra, Kif13b, Hmbox1, Ints9, Ccdc25, Trim35, 1700001G11Rik, Stmn4, Adra1a, Dpysl2, Gm5464, Pdlim2,
Dmtn, Gm49290, Gm49165, Gm49164, Tsc22d1, Dgkh, Gm19098, Kbtbd6, Pcdh9, Slitrk1, Dct, ENSMUSG00000115774, Ubac2, ENSMUSG00000102112, Fgf14, Rimoc1, Gm2093, Lifr, Gm49161, ENSMUSG00000115261, ENSMUSG00000097452, Dnah5, Dap, Cox6c, Polr2k,
Gm34150, Slc25a32, Dcaf13, Lrp12, Sybu, Zhx1, Gm29394, Fbxo32, Gm15943, Gm20740, Dnaaf11, Ccn4, Khdrbs3, Fam135b, Ptk2, Gm49066, ENSMUSG00000099958, Ly6e, Zc3h3, Zfp623, Nrbp2, BC024139, Plec, Grina, Hgh1,
Adck5, Tonsl, Lrrc14, Recql4, Zfp647, Myh9, Foxred2, Pvalb, Gm26329, Kctd17, Cdc42ep1, Polr2f, 1700088E04Rik, Maff, Nptxr, Atf4, Grap2, Gm49476, Ccdc134, Rtl6, Creld2, Alg12, Sco2, Abcd2, Pdzrn4,
Yaf2, Gm49445, Ano6, Pfkm, Senp1, ENSMUSG00000097150, Kansl2, Cacnb3, Arf3, Gm49478, Tmbim6, Gm49499, Zfp740, ENSMUSG00000052414, Atf7, Hoxc4, Crebbp, Glis2, Glyr1, Ubn1, ENSMUSG00000087168, Clec16a, Cpped1, Cep20, Yars2,
Ypel1, 2610318N02Rik, Mir301b, A930003A15Rik, ENSMUSG00000099233, Gm49598, Klhl24, Yeats2, Map6d1, ENSMUSG00000116913, Gm16618, Fam131a, Clcn2, Eif4a2, A230028O05Rik, Bdh1, Gm15743, ENSMUSG00000116793, Fyttd1, Lmln, Osbpl11, Itgb5, Ccdc14, E130310I04Rik, Pdia5,
Sema5b, Gsk3b, Timmdc1, Igsf11, Mir6540, Gap43, Atg3, Slc35a5, Tmprss7, Plcxd2, Nxpe3, Senp7, Cmss1, ENSMUSG00000089685, Nsun3, Gm22769, Mir99ahg, Eva1c, Synj1, Gm49614, Itsn1, Gm29805, Mir802, Erg, Scaf8,
Gm21926, Synj2, T2, Wdr27, 1600012H06Rik, ENSMUSG00000116851, Fam120b, Zfp54, Gm50433, Zfp13, Tedc2, Eci1, Pgp, Mapk8ip3, Telo2, Clcn7, Fbxl16, Jmjd8, Stub1, Mrpl28, Gm17382, Slc37a1, ENSMUSG00000118295, Gm38099, Pknox1,
ENSMUSG00000093323, Zfp811, Gm26693, Zbtb12, Lsm2, ENSMUSG00000073415, Sapcd1, Ddx39b, Gm22589, Mir6975, Nrm, Mir1894, ENSMUSG00000092368, Slc35b2, Mymx, Mrpl14, Tmem63b, Mrps18a, Rsph9, Lrrc73, Mea1, Dpp9, Clpp, Txndc2, Washc1,
Gm49932, Rab12, Ptprm, Gm9320, Ypel5, Yipf4, Fam98a, Gm26124, Cdc42ep3, Gm17315, Gm37555, ENSMUSG00000117431, Gm15978, Foxn2, Crem, Gm10556, Mkx, ENSMUSG00000117356, Riok3, Rnf138, Nol4, Zfp35, Ino80c, Slc39a6, Elp2,
Celf4, Pik3c3, Syt4, Sap130, Bin1, Srp19, Brd8, Kif20a, Hspa9, Sil1, Gm50149, Sting1, Hars1, Hars2, Rnf14, Spry4, ENSMUSG00000118257, Fgf1, Nr3c1, Gm41708, Gm18530, Gpr151, ENSMUSG00000098284, Gm38337, Gm50457,
ENSMUSG00000118141, Gramd2b, Lmnb1, Ccdc192, 1700066O22Rik, 2210409D07Rik, Minar2, Chsy3, Rps14, Tcof1, Gm50354, Gm50353, Nedd4l, Gm50368, Sec11c, Lman1, Mc4r, Chmp1b, Gm50169, Mc5r, Mbd2, Mapk4, Gm9925, Mbd1, Dym,
Nfatc1, Gm50423, Ptgr3, Neto1, Dok6, Ndufs8, ENSMUSG00000097233, Ccs, Ccdc87, Ctsf, B4gat1, Gm50388, Sf3b2, Gm50203, Eif1ad, Banf1, Rnaseh2c, Cdc42ep2, Tm7sf2, Prdx5, Trmt112, Gpr137, Bad, Cox8a, Rcor2,
Tmem179b, Lrrn4cl, Fen1, Tmem258, Sdhaf2, Cpsf7, Tmem132a, ENSMUSG00000086213, 1110059E24Rik, Cemip2, Trpm3, Klf9, Tjp2, Vldlr, Ric1, A930007I19Rik, Sgms1, Sgms1os1, Atad1, Lipa, Fgfbp3, Slc35g1, ENSMUSG00000114796, Tctn3, Rrp12,
Morn4, Crtac1, Chuk, ENSMUSG00000117958, Gm50334, Slf2, Lzts2, Sfxn3, Kazald1, ENSMUSG00000100417, Kcnip2, Sh3pxd2a, Gsto2, Tcf7l2, Atrnl1, 2700089I24Rik, Fam171a1, Upf2, Gm13219, Gata3, Taf3, ENSMUSG00000103570, Gm37975, Enkur, Thnsl1,
Abi1, Acbd5, Nsmf, ENSMUSG00000092845, Tubb4b, Grin1, Entpd2, Npdc1, Paxx, Edf1, Bmyc, Ubac1, Nacc2, Gpsm1, F730016J06Rik, Olfm1, Nup188, Dolk, Gm32316, Asb6, Ak1, Stxbp1, ENSMUSG00000085397, Pbx3, Gsn,
Gm13589, ENSMUSG00000085201, Gm13467, Orc4, Mbd5, Cacnb4, Gm14034, Ermn, Psmd14, Scn3a, Phospho2, Cfap210, Gpr155, ENSMUSG00000087176, Hoxd3, Mir10b, Mtx2, Nfe2l2, E030042O20Rik, Ift70b, Tfpi, Ypel4, Ube2l6, P2rx3, Mtch2,
Arfgap2, Arhgap1, Zfp408, Mapk8ip1, Traf6, Abtb2, Lmo2, Rcn1, ENSMUSG00000082512, Ryr3, Disp2, Rad51, Vps18, Mga, Stard9, Wdr76, Mfap1a, Golm2, Gm14019, Duoxa1, Cep152, Hdc, Blvra, Fahd2a, F830045P16Rik,
Dnaaf9, Crls1, Gm14104, Macrod2, Bfsp1, Zfp133-ps, Slc24a3, Gm11763, ENSMUSG00000001768, Kiz, Xrn2, Entpd6, Csnk2a1, Rem1, Mapre1, a, Trp53inp2, Edem2, Nfs1, Romo1, Myl9, Manbal, Blcap, Mafb, ENSMUSG00000081854,
Gm45447, Gm29229, Gdap1l1, Ttpal, Ywhab, Gm14302, Gm20458, Ctsa, Neurl2, Pcif1, Cd40, Slc35h1, Slc2a10, ENSMUSG00000085274, Gm11467, Gm11468, Ddx27, Nfatc2, Zfp64, Zfp217, Mc3r, Bmp7, Vapb, Prelid3b, Sycp2,
Lsm14b, Psma7, Ss18l1, Arfgap1, Fndc11, Zfp704, Lrrcc1, Mir124a-2, ENSMUSG00000082766, Cp, Pld1, Actrt3, Kcnmb2, Actl6a, Zfp267, Gm37533, 5031434O11Rik, ENSMUSG00000106270, Exosc8, Alg5, Rfxap, Dclk1, Wwtr1, ENSMUSG00000105003, Tsc22d2,
Miso1, Tiparp, 4931440P22Rik, Lxn, Rapgef2, ENSMUSG00000074513, Sh3d19, Naxe, Arhgef2, ENSMUSG00000093390, Msto1, Trim46, Cks1b, Shc1, Pmvk, Il6ra, Gm42809, Hax1, Gm19710, Ltap1, Ubap2l, Gm53012, Slc27a3, Ilf2, S100a4,
Tmod4, Mcl1, Tars2, Otud7b, Txnip, Lix1l, Gphr, Gja5, Pde4dip, Nhlh2, Olfml3, Tafa3, ENSMUSG00000105355, Kcna2, Rbm15, Ampd2, Gm12500, Atxn7l2, Sars1, Gpsm2, Prpf38b, Cdc14a, ENSMUSG00000097311, A530020G20Rik, Pde5a,
Sec24d, Neurog2, Alpk1, Casp6, Tet2, Gm42567, Ube2d3, 4930539J05Rik, Lamtor3, Gm43689, Unc5c, ENSMUSG00000089737, Pdlim5, Lmo4, ENSMUSG00000104841, Prkacb, Ifi44l, Fubp1, ENSMUSG00000090163, Lrriq3, Fpgt, ENSMUSG00000102322, Penk, ENSMUSG00000085996, Fam110b,
Asph, ENSMUSG00000092724, Trp53inp1, Ints8, Fsbp, ENSMUSG00000085027, Runx1t1, Mmp16, Ndufaf4, Bach2, Aqp3, Dcaf12, Clta, Gne, Melk, Exosc3, Dcaf10, Coro2a, Alg2, Sec61b, Nr4a3, Tmem38b, Gm12478, Gm29067, ENSMUSG00000073846,
Txn1, ENSMUSG00000088367, Gm11414, Bnc2, Acer2, Mllt3, Fggy, Gm12681, Slc35d1, Gm12731, Gm12746, Tmem59, Tceanc2, Yipf1, Zyg11b, Gpx7, Zfyve9, Nsun4, Gpbp1l1, Hpdl, Eif2b3, Btbd19, Ipo13, Foxj3, Frg2f1,
Hivep3, Ndufs5, ENSMUSG00000086087, Pou3f1, ENSMUSG00000098760, Utp11, Fhl3, Sf3a3, Mtf1, Epha10, Stk40, Sfpq, Dlgap3, Phc2, A3galt2, Nhsl3, Col16a1, ENSMUSG00000085517, Taf12, Ahdc1, Tent5b, Pdik1l, Extl1, Rsrp1, Rcan3,
Nipal3, Kdm1a, Rap1gap, Eif4g3, Mir6399, Pink1, ENSMUSG00000098364, Pla2g2d, Otud3, Aldh4a1, Ddi2, Fhad1os1, Zfp933, Mthfr, Agtrap, Fbxo6, Disp3, H6pd, Gm9768, Zbtb48, Espn, Acot7, Hes5, Mxra8os, Pex1,
Rbm48, Dmtf1, Magi2, Gm29254, Hycc1, Prkag2, ENSMUSG00000090671, Paxip1, Il6, Drc1, Slc35f6, Mir5625, Ost4, Emilin1, Cad, Mxd4, Ablim2, Psapl1, Tbc1d14, Gm42555, Ccdc149, Stim2, ENSMUSG00000093029, Ube2k, Gm43343,
Apbb2, Nfxl1, Dcun1d4, Snora26, Dancr, Gm43416, Lnx1, Gm6116, Clock, Gm7467, Exoc1l, Exoc1, Aasdh, ENSMUSG00000072852, Polr2b, Noa1, Cenpc1, Ythdc1, ENSMUSG00000088949, Ppef2, ENSMUSG00000060183, Gm2673, Scarb2, Sec31a, Mrps18c,
Helq, Gm43511, Wdfy3, Slc10a6, Rpl5, Pigg, Gm43081, Tpst2, Svop, Gm57857, Dynll1, ENSMUSG00000086368, Triap1, Gatc, Bicdl1, Prkab1, Spring1, Rnft2, ENSMUSG00000082365, Drc10, Tpcn1, Hectd4, Tmem116, Erp29, Acad10,
Brap, Atp2a2, P2rx4, Kdm2b, Gm38102, Mir7647, Kntc1, Rsrc2, Ogfod2, ENSMUSG00000085433, Snrnp35, Gm42838, ENSMUSG00000104932, Bri3bp, Fzd10os, Fzd10, Rimbp2, Gm28616, Gtf2ird2, Hip1, Por, 4933404O12Rik, Zkscan1, Ap4m1, Mcm7,
Lamtor4, Zfp68, Gm42815, A430033K04Rik, Snx8, Eif2ak1, Wasf3, Rpl21, Slc7a1, Hmgb1, Hsph1, ENSMUSG00000097321, ENSMUSG00000054622, Gm42906, Bet1, Casd1, Sgce, C1galt1, Smim30, 1110019D14Rik, St7, Gm42852, Tspan12, Gm30270, Gm43154,
Exoc4, Agbl3, D630045J12Rik, Ift56, Parp12, 4930599N23Rik, Slc37a3, Adck2, Tmem178b, Ephb6, Fam131b, Tcaf1, Tpk1, Pdia4, Zfp398, ENSMUSG00000098536, ENSMUSG00000099068, Gm15050, Prdm5, ENSMUSG00000085689, Gadd45a, E230016M11Rik, Thnsl2, Polr1a, Ptcd3,
Capg, ENSMUSG00000079511, Ccdc142, Alms1, Add2, Efcc1, Gm44210, Rab7, Gm44001, Mcm2, ENSMUSG00000108574, Foxp1, Gm20696, Eif4e3, ENSMUSG00000107558, Pdzrn3, ENSMUSG00000100219, Tamm41, ENSMUSG00000092625, ENSMUSG00000108038, Bms1, Cacna1c, Tmem121b, Gm44124, Rimklb,
ENSMUSG00000030337, Cd9, ENSMUSG00000101162, Parp11, Cracr2a, Itfg2, Gabarapl1, ENSMUSG00000097675, Emp1, Pyroxd1, 5330439B14Rik, Gm7457, St8sia1, Etfrf1, Dnai7, Rassf8, Tmtc1, Sinhcaf, ENSMUSG00000085355, Myadm, Cacng7, Ndufa3, Leng8, D030047H15Rik, Gm15873,
Ppp6r1, Gm44878, Hspbp1, Gm20715, Zfp954, Gm44697, Zfp324, Trim28, Kptn, Ccdc9, A930016O22Rik, Ppp1r37, Zfp111, Smg9, Zfp428, Rabac1, Atp1a3, Sertad3, Pld3, 2310022A10Rik, Akt2, Ttc9b, Gm26604, Zfp568, Zfp14,
Capns1, ENSMUSG00000109467, Haus5, Gm21982, Lsr, Fam187b, Gramd1a, Pdcd2l, Gpi1, Garre1, Chst8, Gm45091, ENSMUSG00000097509, Nudt19, ENSMUSG00000099715, Zfp619, Gm18256, Fuz, Bax, Plekha4, ENSMUSG00000110357, Odad1, Misfa, Nav2, ENSMUSG00000109203,
ENSMUSG00000108950, Gm38059, Herc2, Gm34121, Ube3a, Mir344, Mir344g, A330076H08Rik, Mkrn3, ENSMUSG00000087989, Mef2a, ENSMUSG00000109329, 4833412C05Rik, Gm44686, Gm44974, Anpep, Sema4b, Iqgap1, Ap3b2, 2900076A07Rik, Gm20744, ENSMUSG00000030636, Gm44724, Ctsc, Fzd4,
Prss23, Eed, E230029C05Rik, Tmem126b, Rab30, ENSMUSG00000074024, Alg8, Map6, ENSMUSG00000097974, Gm15635, Neu3, Xrra1, Spcs2, ENSMUSG00000109002, Pold3, Pgm2l1, Gm34821, Mrpl48, Rab6a, Arap1, ENSMUSG00000110239, Art1, Trim68, Gm45527, Apbb1,
Gm44773, Zfp143, ENSMUSG00000073867, Ctr9, Galnt18, Parva, Far1, Gprc5b, Lyrm1, Dcun1d3, Polr3e, Arhgap17, Spns1, Mapk3, Dctpp1, Gm21974, Vkorc1, Pycard, Gm45205, Zfp696, Wdr11, Ctbp2, Mki67, Adgra1, Lmntd2,
Tspan4, Cars1, ENSMUSG00000086828, Tpcn2, Xab2, Pet100, Myo16, ENSMUSG00000084783, ENSMUSG00000092656, Sox1, Tubgcp3, 4931415C17Rik, Atp11a, Upf3a, Champ1, Gm45271, Xkr5, Gm10060, Nek3, Slc25a15, 1810012K16Rik, Kat6a, Sfrp1, Tcim, ENSMUSG00000110351,
ENSMUSG00000109603, Eif4ebp1, Nrg1, Saraf, Gm4889, Fat1, ENSMUSG00000110409, Mtnr1a, Ufsp2, Cfap96, Irf2, Gm16675, Rwdd4a, Trappc11, Cdkn2aip, ENSMUSG00000109944, Hdnr, Palld, Tma16, Ints10, Gatad2a, Sugp1, Mau2, Kxd1, Pik3r2,
ENSMUSG00000100691, Cherp, Hmox1, Gm45602, Tbc1d9, ENSMUSG00000074228, Dnajb1, Adgrl1, Zswim4, Lonp2, Siah1a, ENSMUSG00000074178, ENSMUSG00000110274, Nudt21, Mt3, Dok4, Gins3, Setd6, Gm39234, E2f4, Tppp3, Zdhhc1, Enkd1, 4933405L10Rik, Cenpt,
Nutf2, ENSMUSG00000110586, Pkd1l3, Zfp821, Aars1, Znrf1, Cfdp1, Tmem170, Gm15655, Maf, Cotl1, Cox4i1, Emc8, Gm27021, Fbxo31, ENSMUSG00000097812, Tubb3, 2310022B05Rik, Trim67, Disc1, ENSMUSG00000110498, Itgb1, Mir5618, Cfap300, Cep57,
Fam76b, Cep295, ENSMUSG00000111823, Fat3, Zfp846, Cdc37, Kank2, Dock6, Matcap2, Dpy19l1, Gm47772, Herpud2, Gm29642, Opcml, Ntm, Snx19, ENSMUSG00000111109, Adamts8, Hyls1, Pate2, Pknox2, Hspa8, Tbcel, C1qtnf5, H2ax,
ENSMUSG00000105072, Gm48853, Bcl9l, Gm47205, Kmt2a, ENSMUSG00000110773, ENSMUSG00000111669, Dlat, Cryab, Hspb2, Ppp2r1b, Npat, Atm, Ube2q2, Imp3, Cox5a, Clk3, 4930461G14Rik, Cd276, ENSMUSG00000103486, ENSMUSG00000052143, Map2k5, Aagab, Iqch, Dis3l,
Dennd4a, Snx1, Lactb, Gm47233, Myo1e, Mapk6, Tmod2, Cox7a2, Hmgn3, Gm29054, Tent5a, Cyb5r4, Tmed3, Dipk2a, Gm29395, ENSMUSG00000056418, Zbtb38, Pxylp1, Armc8, Dbr1, Dzip1l, Pccb, ENSMUSG00000100807, Amotl2, Trf,
Dnajc13, Abhd14b, Abhd14a, Gpr62, Cish, Gm17040, Slc38a3, Rbm6, Gm20661, Amt, Ndufaf3, ENSMUSG00000103103, ENSMUSG00000092915, Mir191, ENSMUSG00000025646, Nme6, ENSMUSG00000070282, Ptpn23, Ubp1, Gm17396, Gorasp1, Ttc21a, Gm47064, Clec3b, Fyco1,
ENSMUSG00000110834, Otud5, Rbm3, Rbm3os, Mid1ip1, Kdm6a, Uba1, Wdr44, Slc25a5, Zdhhc9, Ccdc160, Zic3, Mamld1, Vma21, Plxnb3, Emd, Pcyt1b, Gm53011, Spin4, Amer1, Msn, Efnb1, Nono, Jpx, ENSMUSG00000099189,
5530601H04Rik, Morf4l2, Acsl4, Alg13, Hsd17b10, Gpr173, 3010001F23Rik, Klhl34, Gm15201, Arhgap6, Atp6v1h, Pcmtd1, ENSMUSG00000097797, Adhfe1, Gm29520, Gm29663, Tram1, Kcnb2, Rpl7, Tmem70, 6720483E21Rik, Sdhaf4, Adgrb3, Khdrbs2, Prim2,
1700001G17Rik, Bend6, Fam168b, Lman2l, Cnnm4, Actr1b, Tmem131, Rpl31, Creg2, ENSMUSG00000097083, Il1r1, ENSMUSG00000103106, ENSMUSG00000060424, Gm20646, ENSMUSG00000041878, Uxs1, Nabp1, Gm31812, Nemp2, Mfsd6, Hibch, Akap19, Pgap1, Hspd1, Hspe1,
Plcl1, 1700066M21Rik, 4930558J18Rik, Maip1, Tyw5, Clk1, Sumo1, Cyp20a1, ENSMUSG00000083355, Ino80d, Ino80dos, ENSMUSG00000044689, Klf7, Creb1, Fzd5, Unc80, Rpe, Gm29113, Gm28580, Vwc2l, Tmem169, Pecr, Igfbp2, ENSMUSG00000100444, Zfp142,
Prkag3, Chpf, Tmem198, Mir6352, Sgpp2, Acsl3, Utp14b, Wdfy1, Serpine2, 2310015K22Rik, Dock10, Nyap2, Irs1, Slc19a3, Nucleolin, ENSMUSG00000073627, Nppc, Gm38010, Efhd1, Neu2, Atg16l1, Arl4c, Agap1, Gbx2, Cops8,
Mlph, Rab17, Gpc1, Sned1, Ppp1r7, Septin2, Hdlbp, Sept2, St8sia4, Gm53038, Bcl2, Dsel, Rnu4atac, ENSMUSG00000107722, ENSMUSG00000089601, Gm27184, Tmem185b, Epb41l5, Dbi, 3110009E18Rik, Steap3, Celrr, Gm38248, Mapkapk2, Gm37954,
Rab7b, Elk4, Tmcc2, Rbbp5, 6030442K20Rik, Pik3c2b, ENSMUSG00000101102, Prelp, Klhl12, Gm37935, ENSMUSG00000096712, Ptpn7, Ptprv, Gpr37l1, Rnpep, Nav1, Csrp1, Tmem9, Mroh3, Gm26781, Camsap2, Ddx59, 9230116N13Rik, Dennd1b, Gm37045,
Aspm, Glrx2, Uchl5, Ro60, Gm29170, Rgs2, Gm37671, ENSMUSG00000103238, 1700025G04Rik, Apobec4, Lamc1, Rnasel, Gm18727, Ier5, Stx6, Abl2, Gm28693, Cop1, Rc3h1, Zbtb37, Gas5, Gm26224, Gm22357, Gm22489, Scyl3,
Gm32391, Gm38210, Cd247, Gm26665, Uck2, ENSMUSG00000102909, Rgs4, Adamts4, Tstd1, ENSMUSG00000092085, Igsf9, Dusp23, Sdccag8, Cep170, Akt3, Desi2, Cox20, ENSMUSG00000086350, Hnrnpu, Drc8, Tfb2m, Cnst, Gm37267, Parp1, Gm38293,
H3f3a, H3f3aos, Sde2, Srp9, Mtarc2, Bpnt1, 9630028B13Rik, Gm37849, Rrp15, ENSMUSG00000097784, Esrrg, 9330162B11Rik, Ush2a, Prox1, Gm28172, Rd3, Kcnh1, A130010J15Rik, Lamb3, Akap12, Fbxo5, Cnksr3, Pcmt1, Gm48614, Phactr2,
Txlnb, Nhsl1, Arfgef3, Gm32926, Pde7b, Myb, Ccn2, Enpp3, Epb41l2, Tpd52l1, Frk, ENSMUSG00000046463, Tube1, Fam229b, Gm16364, Slc60a2b, ENSMUSG00000097890, Mettl24, Zbtb24, Pdss2, Prdm1, Gm47018, Slc35f1, Gja1, Serinc1,
Smpdl3a, Gm23223, Eif4ebp2, Lrrc20, Hk1, Hk1os, Stox1, Rufy2, Gm38063, Gm28139, Rtkn2, Rhobtb1, A930033H14Rik, ENSMUSG00000112273, Zwint, Rsph14, Snrpd3, Gucd1, Slc19a1, ENSMUSG00000112662, Prss57, Gm48495, Kiss1r, R3hdm4, Atp5f1d,
Pcsk4, Reep6, Mbd3, Izumo4, Lingo3, Lmnb2, Gadd45b, Thop1, Matk, Apba3, Mrpl54, Tbxa2r, Gna11, Zfp873, AU041133, ENSMUSG00000112110, Nfyb, Txnrd1, Slc41a2, Cry1, Abtb3, Prdm4, Syn3, Hsp90b1, Ttc41,
ENSMUSG00000092686, ENSMUSG00000054027, Gm16271, Gnptab, Ano4, Anks1b, Ikbip, Apaf1, Gm31592, ENSMUSG00000098394, ENSMUSG00000099136, Rmst, Ntn4, Metap2, Gm16155, Gm29684, 5730420D15Rik, Ube2n, Nudt4, Eea1, Dcn, Atp2b1, Gm34921, Ppp1r12a, E2f7,
Phlda1, Trhde, ENSMUSG00000084865, Gm10936, Cpm, Mdm2, Slc35e3, Hmga2, ENSMUSG00000088924, ENSMUSG00000112716, Rassf3, ENSMUSG00000111926, Xpot, Kics2, Usp15, ENSMUSG00000099088, Gm4129, Tafa2, Mettl1, Eef1akmt3, R3hdm2, Shmt2, Nab2, Ptges3, Il23a,
Coq10a, Rpl41, Erbb3, Cdk2, Dnajc14, Gdf11, Rdh5, Or9k2, Gm18755, Selenom, Slc35e4, Thoc5, Ap1b1, Mrps24, Hus1, Vwc2, Ddc, Plek, Cnrip1, Ppp3r1, Actr2, Slc1a4, Aftph, Gm12043, Otx1,
Commd1b, Usp34, Bcl11a, ENSMUSG00000032985, Psme4, Bod1, Snrnp25, Mpg, ENSMUSG00000073052, Fbll1, Ttc1, Gm12180, Rack1, Gm25296, Zfp62, Or2y1f, ENSMUSG00000092894, Gfpt2, Tbc1d9b, Zfp354a, Hnrnpab, Trappc2b, Xtbd1, Skp1, 9530068E07Rik,
Zcchc10, Irf1, Hint1, Anxa6, Ccdc69, Cnot8, Gm12246, Gm12258, Rnf187, H2bc27, Mrpl55, 2610507I01Rik, Arf1, Flcn, ENSMUSG00000087249, Nt5m, 4930412M03Rik, Gid4, Atpaf2, Drg2, Alkbh5, Mief2, Mir5100, Mapk7, B9d1,
ENSMUSG00000060808, Akap10, Cenpv, Snord49b, Snord49a, 2410006H16Rik, ENSMUSG00000085762, Zfp287, Pmp22, Gas7, Usp43, ENSMUSG00000055134, Ndel1, Pfas, Per1, Dnah2, Senp3, Tnfsf13os, Zbtb4, Kctd11, Mir6924, 2810408A11Rik, Neurl4, Eif5a, Ybx2,
Bacc1, Pelp1, Med11, Pld2, ENSMUSG00000072768, Mink1, Zfp3, ENSMUSG00000085230, 9230020A06Rik, Gm12324, Gm12325, Txndc17, 4933427D14Rik, Gm57849, Ube2g1, Ankfy1, ENSMUSG00000105756, Ncbp3, P2rx5, Cluh, Mettl16, Mnt, Rpa1, Smyd4, Prpf8,
Ywhae, Rph3al, Cpd, Ssh2, Abhd15, Phf12, Nek8, Poldip2, Vma12, Ift20, Tnfaip1, Rhbdl3, C030013C21Rik, Pex12, Heatr6, Tada2a, Ggnbp2, Bcas3, Ypel2, Ska2, Prr11, ENSMUSG00000096205, ENSMUSG00000098641, ENSMUSG00000104896, Septin4,
Mrps23, Akap1, Nme1, Nme1-nme2, B230206L02Rik, Tob1, Mycbpap, Sgca, Ppp1r9b, Samd14, Dlx4, Slc35b1, Gm29477, Ngfr, Zfp652, Igf2bp1, Gm29202, Gm37179, Ube2z, Atp5mc1, Hoxb5, Cdk5rap3, D030028A08Rik, Mrpl45, Fbxl20,
Nr1d1, Gm12359, Casc3, Cdc6, Gjd3, Krt10, Krtap9-5, Klhl11, Stat5b, Mlx, Ramp2, Vps25, Coa3, Cntd1, Psme3, Rundc1, Gm27029, Ptges3l, Rpl27, Etv4, Slc25a39, Nmt1, Hexim1, Lyzl6, Mapt,
Gm11622, Tlk2, ENSMUSG00000099681, Marchf10, Dcaf7, Map3k3, Limd2, Ern1, Polg2, Nol11, Axin2, Gm11658, ENSMUSG00000099630, Gna13, Amz2, Abca8b, Abca9, Sox9, Mtnap1, Ttyh2, Fdxr, Cdr2l, Mrpl58, ENSMUSG00000085072, Gga3,
Mrps7, Trim65, Foxj1, Ube2o, Gm16045, Tnrc6c, Syngr2, Gm20708, Timp2, Cbx2, Cbx8, Ccdc40, Tbc1d16, Eif4a3, Baiap2, Gm11767, Bahcc1, P4hb, Mafg, Myadml2, Myadml2os, Ccdc57, Rab40b, Mir7236, Fn3k,
Rab10os, Kif3c, Adcy3, Ncoa1, Sf3b6, Laptm4a, Lpin1, Rock2, Odc1, ENSMUSG00000118655, Id2, Cmpk2, Gm47878, Tmem18, Gm48809, Atxn7l1, Gm47506, Snx13, Tspan13, Ifrd1, Gm7008, Mir1938, Dock4, Zfp277, Immp2l,
Gm36971, Hectd1, ENSMUSG00000064489, ENSMUSG00000064663, Akap6, Mettl28, Srp54a, Ppp2r3c, Prorp, Psma6, Sstr1, Gm527, Fancm, Gm47870, Mdga2, ENSMUSG00000099250, ENSMUSG00000105145, ENSMUSG00000105398, Arf6, ENSMUSG00000052673, Sos2, Frmd6, ENSMUSG00000113900, Rtn1, Lrrc9,
Trmt5, Slc38a6, Hif1a, Gm11042, ENSMUSG00000113031, Kcnh5, Wdr89, 4930426I24Rik, Fut8, Gphn, Gm48226, 9430078K24Rik, Exd2, Ccdc177, Smoc1, Mir3067, Slc8a3, Sipa1l1, Dpf3, Zfyve1, Pnma1, Zfp410, Gm47484, Nek9, Gm48101,
Sptlc2, Nrxn3, Cep128, Gtf2a1, ENSMUSG00000113927, Kcnk10, Spata7, Zc3h14, 1700064M15Rik, Gm36756, Trip11, ENSMUSG00000093579, Gm47650, Ccdc85c, Gm16596, ENSMUSG00000097451, Mir370, ENSMUSG00000077879, Mir3072, Mok, 4921507G05Rik, Gm266, Eif5, Atp5mj, Tmem179,
Zbtb42, Clba1, Nudt14, Crip1, Tedc1, Asb13, Akr1e1, ENSMUSG00000094772, Wdr37, Gm48374, Ryr2, Gm30239, Rala, ENSMUSG00000113528, Trgv7, H2ac13, H2bc13, H2ac14-ps, ENSMUSG00000105238, H2bc14, H2ac15, H2bc15, ENSMUSG00000105580, H1f5, ENSMUSG00000104608,
Gm48356, H4c8, Gm11335, ENSMUSG00000105109, H2bc9, H2bc4, H2ac6, ENSMUSG00000104997, H1f1, Scgn, ENSMUSG00000085603, Ripor2, BC005537, Acot13, Tdp2, Mrs2, Nrsn1, Sox4, Foxc1, Wrnip1, D930007J09Rik, Tubb2a, Prpf4b, ENSMUSG00000113170, Cdyl,
Lyrm4, Nedd9, Tmem170b, Gfod1, Sirt5, Atxn1, 5033430I15Rik, Nup153, Kif13a, Rnf144b, Ptpdc1, ENSMUSG00000113037, Gm25394, Fbxw17, Gm32834, Shc3, Gm48615, ENSMUSG00000025867, 5330429C05Rik, B4galt7, 1700066J03Rik, Mir7-1, Hnrnpk, Rmi1, Zfp808,
Gm5141, Gm48812, Ptch1, Ctsl, Ptdss1, Mterf3, Zfp457, Zfp58, Zfp87, Gm26965, Zfp748, 9430065F17Rik, Tent4a, Ube2ql1, Med10, ENSMUSG00000113909, Lpcat1, Tppp, Cep72, Sdha, Ccdc127, Lrrc14b, Rhobtb3, Rfesd, Arsk,
Skic3, Arrdc3, Adgrv1, Ccnh, Vcan, Gm47521, Rps23, Rasgrf2, Zfyve16, Tent2, Ap3b1, Gm9776, Wdr41, Gm22661, Poc5, Gm48138, ENSMUSG00000092116, Gm47550, Fcho2, Smn1, Cdk7, Cd180, Adamts6, Ercc8, Ndufaf2,
Depdc1b, ENSMUSG00000090358, Rab3c, Setd9-ps, Slc38a9, Snx18, Gm47892, Parp8, 4833420G17Rik, Gm3411, Gm16741, Abhd6, Pxk, Kctd6, Gm3848, Ptprg, Il3ra, Nid2, Gng2, Mrps16, Ppp3cb, 1810062O18Rik, Usp54, Ap3m1, Adk,
ENSMUSG00000114875, Gm23502, Kcnma1, ENSMUSG00000114288, Gm47920, Erc2, Glt8d1, Spcs1, Nt5dc2, Capn7, Timm23, Parg, ENSMUSG00000115813, 1700024G13Rik, Glud1, Shld2, Ccser2, Ghitm, ENSMUSG00000115521, Psmc6, Fermt2, Gm49123, Gm49124, Dlgap5, Gm49156,
Klhl33, Pip4p1, Zfp219, Gm49086, Hnrnpc, Supt16, ENSMUSG00000097533, Tox4, Rab2b, Mettl3, Abhd4, Rem2, Haus4, Psmb5, Ngdn, Gm49020, Carmil3, Pck2, Gmpr2, Nedd8, Gm8971, Cryl1, Il17d, Eef1akmt1, 1700039M10Rik,
Lats2, Gm49361, Zdhhc20, Mir124a-1, Mir3078, Extl3, Gm48299, Gm41177, Elp3, Esco2, Bnip3l, Stc1, ENSMUSG00000114833, Ccar2, Ppp3cc, Slc39a14, Nudt18, Lpar6, Itm2b, Lrch1, Lrrc63, Akap11, ENSMUSG00000115637, Kbtbd7, Pcdh17,
Dach1, Tbc1d4, Mycbp2, Spry2, Gm37495, Gm49010, Dzip1, ENSMUSG00000115835, Zic2, 2610035F20Rik, ENSMUSG00000075465, Pcca, Nalcn, Selenop, Ghr, Oxct1, ENSMUSG00000087221, Dab2, Ranbp3l, Lmbrd2, Skp2, Adamts12, Tars1, Sub1, ENSMUSG00000115593,
Fbxl7, Ctnnd2, ENSMUSG00000115063, Rnf19a, Pabpc1, Ywhaz, Gm34529, Zfp706, Gm26766, ENSMUSG00000080408, Atp6v1c1, Cthrc1, Rims2, Zfpm2, Emc2, Gm10373, Kcnv1, ENSMUSG00000115761, Taf2, ENSMUSG00000097493, Myc, ENSMUSG00000098308, ENSMUSG00000099295, Gm49241, Gm19199,
Slc45a4, Ptp4a3, Arc, Them6, Top1mt, Cyc1, Hsf1, Gm49413, Cpsf1, Slc33a2, Commd5, Gm49540, Gm22107, Txn2, Ift27, Gm49694, ENSMUSG00000116260, Gga1, Triobp, H1f0, Gm49544, Gm10863, Dnal4, Cbx6, Npcd,
Cacna1i, Mrtfa, 4930483J18Rik, Mchr1, Slc25a17, Xpnpep3, St13, L3mbtl2, Aco2, Phf5a, Xrcc6, Desi1, Srebf2, Cenpm, Gm49435, Mir3080, Gm29019, Rrp7a, Cyb5r3, Pacsin2, Samm50, Parvb, Siral2, Lncppara, Celsr1,
Cerk, ENSMUSG00000086424, Tbc1d22a, Gm22818, Zbed4, Mapk12, Mapk11, Lrrk2, Cntn1, ENSMUSG00000109770, ENSMUSG00000092978, Tmem106c, Asb8, Ddx23, Fkbp11, Wnt10b, Rhebl1, Tuba1a, Gm49450, Gm25999, Gm49458, Prpf40b, Fmnl3, Smarcd1, Gm17349,
Gpd1, Gm16537, Cers5, Lima1, Dip2b, Gm5475, ENSMUSG00000084688, Letmd1, ENSMUSG00000097827, Pou6f1, Gm49492, 1110013H19Rik, Tmdd1, Tamalin, A330009N23Rik, Pfdn5, Myg1, Aaas, Gm36246, Sp7, Map3k12, Gm4544, Hoxc13, Hnrnpa1, Nfe2,
Gm37322, Zfp263, Naa60, Gm20695, ENSMUSG00000005983, Ift38, ENSMUSG00000103481, Nmral1, Ubald1, ENSMUSG00000008658, Mettl22, Abat, Hapstr1, Emp2, Rmi2, Zc3h7a, Mrtfb, Bfar, Pphln1-ps1, A930007A09Rik, Mpv17l, Pdxdc1, Nde1, Marf1, Myh11,
Snai2, Mzt2, Pkp2, Hic2, Gm49573, Lztr1, AA914427, Zdhhc8, Trmt2a, Dgcr8, Tango2, Hira, Mrpl40, Chrd, Gm49607, Snord2, Rtp4, Fgf12, Atp13a4, Opa1, Atp13a3, Lsg1, Dlg1, Ncbp2, Ncbp2as2,
Senp5, Gm25848, Wdr53, Fbxo45, Rnf168, Pcyt1a, Rubcn, Lrch3, Slc12a8, Heg1, Slc49a4, Hspbap1, Dtx3l, Kpna1, ENSMUSG00000086324, Lsamp, Boc, Mir3081, Cd96, Cip2a, Dzip3, Zbtb11, ENSMUSG00000102101, Impg2, Tfg,
Tbc1d23, St3gal6, Cpox, Arl6, 4930547E14Rik, Robo1, Hspa13, Gm21816, E330011O21Rik, D16Ertd472e, Mrpl39, Adamts1, Gm32624, Usp16, Gm49613, Gm15966, Ifnar2, ENSMUSG00000116782, Donson, Gm10785, ENSMUSG00000116846, Cbr3, 1600002D24Rik, Brwd1, ENSMUSG00000117289

Transcription factor: Olig2 (oligodendrocyte transcription factor 2)
